Relations of Homo sapiens PSME4 in MSigDB transcription factor motif sets, through Pathway Commons

PSME4 has its expression controlled by ATF4; BACH1; BACH2; FOXO4; JUN; LEF1; NFE2L2.